Relations of Homo sapiens ARHGAP8 in MSigDB transcription factor motif sets, through Pathway Commons

ARHGAP8 has its expression controlled by ELF2; JUN; MECOM; MYOD1; NFE2; NFE2L2; PAX4; RELA; REPIN1; RUNX1; SPI1; STAT1; STAT3; TCF3; TFAP4; VDR.